Organism: Homo sapiens
Source: miEAA, miRTarBase mature

microRNAs (3):
hsa-miR-4635, hsa-miR-526b-5p, hsa-miR-630

microRNA set: PARP3
